APCDD1
Homo sapiens, miEAA, NPInter mature

microRNAs (40):
hsa-miR-27b-3p, hsa-miR-2054, hsa-miR-130a-3p, hsa-miR-519b-3p, hsa-miR-618, hsa-miR-626, hsa-miR-636, hsa-miR-519a-3p, hsa-miR-130b-3p, hsa-miR-876-3p, hsa-miR-486-3p, hsa-miR-511-5p, hsa-miR-454-3p, hsa-miR-1251-5p, hsa-miR-519c-3p, hsa-miR-20a-3p, hsa-miR-20b-3p, hsa-miR-548b-3p, hsa-miR-655-3p, hsa-miR-3666, hsa-miR-642a-5p, hsa-miR-1972, hsa-miR-3149, hsa-miR-106b-3p, hsa-miR-1236-3p,
hsa-miR-526b-3p, hsa-miR-4295, hsa-miR-645, hsa-miR-17-3p, hsa-miR-27a-3p, hsa-miR-519d-3p, hsa-miR-301b-3p, hsa-miR-301a-3p, hsa-miR-103a-2-5p, hsa-miR-198, hsa-miR-93-3p, hsa-miR-106a-3p, hsa-miR-4275, hsa-miR-568, hsa-miR-184
